abnormal round spermatid morphology
Mus musculus, Mouse Genome Informatics, Mammalian Phenotype annotations of single-gene genotypes

any structural anomaly of spermatids in the early stage of maturation that have a round morphology and are transcriptionally active

Identifier: MP:0014630
Synonyms: abnormal early spermatid morphology
Parent terms: is a abnormal spermatid morphology
Child terms with annotated genes: decreased round spermatid number (23); increased round spermatid number (2)

Genes whose perturbation gives this phenotype (1):
- Ct55 (cancer/testis antigen 55): Ct55<em2Xdzg>/Y PMID:36481789

Further genes annotated to more specific terms (25):
Acox1 Acvr2a Agpat1 Brdt Brme1 Bscl2 Btbd18 Ccdc159 Cyp19a1 Ddias Fshb Fshr Hspa4 Hspbp1 Kctd19 Kpna6 Map2 Nf1 Rbmxl2 Rfx2 Sbf1 Spdya Tdrd12 Tsc22d3 Zmym3
